Organism: Mus musculus
Source: ChIP-Atlas target genes
Method: ChIP-seq peaks within 1 kb of the transcription start site, averaged over public experiments; at most 1,000 genes are listed

Genes ranked by mean peak score (1000):
Pop7 Ubr4 Sugp2 Armc6 Polr2b Noa1 Eif4a3 Sdf4 B3galt6 Psma2 Mrpl32 Snrnp70 Map3k7 Gpr19 Sprtn Exoc8 Cct5 Atpsckmt Akap11 Tmem183a Upf1 Cdc5l Rab6a B230219D22Rik Asmt
Rapgef6 Thap12 Cdc34 Psmb2 Mypop Get4 Hspa4 Dido1 Psmd5 Tmco1 Ccnt1 Spsb3 Nubp2 Sec62 Xpnpep3 St13 Tubg1 Retreg3 Eif5a Ccdc12 Bag6 Zwilch Rpl4 Rpl10a Cog6
Ints7 Dtl Pbld2 Hnrnph3 Rraga Cltc Nudcd2 Hmmr Taf7 Cul5 Spdl1 Micos10 Rpl7a Med22 Oasl1 Tuba1b Zbtb40 Rnpc3 Rbm39 Mrpl45 Ireb2 Ncapg2 Yipf3 Polr1c Cdc7
Arf3 Rfesd Poldip3 Gid8 Smg9 Smndc1 Zbtb21 Ercc6l2 Fubp1 Dnajb4 Garin5a Emc10 Rps19 Wdr27 1600012H06Rik Rab3gap2 Smdt1 Pcmtd1 Trappc2b Phf12 Rc3h2 Zzz3 Nsun3 P4hb Mak16
Wdr77 Atp5pb Hspa9 Herc1 Cnot1 Ttc32 Edrf1 Tasor2 Stxbp4 Cox11 Ccdc62 Naa35 Npm1 Nat10 Ncoa4 Puf60 Scamp5 Styxl1 Mdh2 Atf2 Nprl3 Stk38l Slc26a8 Mapk14 Tbcb
Polr2i Tpr Odr4 Qrich1 Mrpl4 Naa38 Cyb5d1 Ddhd2 Sap18b Sap18 Gdi2 Baz1b Cdk12 Dolpp1 Copb2 Ppp4r3b Nanp Rfc4 Tmem18 Mettl16 Supt5 Ppil4 Luc7l2 Map2k2 Tmem209
Ssmem1 Ppm1d Upf3a Rpl26 Drg1 Denr Tmem129 Tacc3 Ctbp1 Btbd10 Cand1 Xpo5 Polh Adnp Tcf25 Mrtfb Rab33b Tfpt Prpf31 Nup50 Nudt1 Rap2a Ccdc107 Icmt Rpl12
Lrsam1 Dbr1 Crtc1 Ankfy1 Sf3a2 Plekhj1 Fam76a Actn4 Mcrs1 Eapp Zfp655 Tmem116 Erp29 Sdha Ccdc127 Nptn Txnl4a Naa12 Mef2a Cabin1 Banp Rpp38 Trappc2 Ofd1 Zmym6
Smim10l1 Cdk11b Rps28 Ndufa7 Srrm1 Creld2 Alg12 Rbm26 2310033P09Rik Yeats4 Exosc10 Prkrip1 Mpp7 Ttc14 Fadd Thada Man1b1 Kin Atp5f1c Polr2e Arid4a Sec23ip Safb2 Trap1 Shprh
Utp15 Ankra2 Prdx1 Slc35b4 Eif3d Ska3 Mrpl57 Snrpg 4833439L19Rik Ercc6 Dctn2 Zfp433 Gm32687 Gga1 Slc35b1 Ostc Mfsd8 Abhd18 Tubgcp5 Spty2d1 Atp5mc1 Ube2d3 Cop1 Pibf1 Dis3
Pigg Thoc1 Rps15a Ehmt1 Egf Tbl3 Zfp91 Lpxn Tfip11 Mbtps1 Akap1 Septin7 Csde1 Elp6 Hspa12a Eno4 Park7 Faf1 Tmem250 Naa25 Golm2 Pcgf1 Cd2bp2 Srsf10 Exo5
Slc39a7 Safb Rxrb Vars2 Phf5a Aco2 Nup133 Tspyl1 Kat7 Tti1 Rps2 Rprd1b Lsm14a Nudt15 Rnf20 Rps3a1 Anapc15 Shcbp1l Nudt2 Kif24 Lamtor3 Eef1akmt1 Glce Polr2k Saysd1
Rgl1 Arpc5 Dynlt1b Dnajc27 Dynlt2a2 Dynlt2a3 Ptpn4 Tcte3 Pabir1 Nop58 Pcnt Ddx49 Cope Ggnbp2 Ermardl1 Marchf7 Oxnad1 Dph3 Gtf2h3 Eif2b1 Cwf19l1 Stx12 Slc9d1 Dcun1d2 Gtpbp10
Csnk1g2 Cct8 Usp53 Ankrd13c Kazald1 Mob1a Bmal1 Rps7 Nadk Nfyc Pomt1 Ankrd17 Dnajc30 Bud23 Zfp566 Rpl9 Lias Nktr Usp36 C87436 Srsf1 Xrcc2 Slc25a11 Rnf167 Gpatch8
Atg7 Yy1 Nucleolin Mex3c Hsp90aa1 Hsbp1 Zfyve16 Dhx9 Lsm8 Gtf3c2 Crebzf Ttll5 Erg28 Supv3l1 Rab11a Mrps7 Gga3 Timm21 Mtrr Fbxo15 Fastkd3 Vdac3 Pgam1 Rtf2 Haghl
Ccdc78 Zdhhc5 Magohb Huwe1 Nop14 Grk4 Mms22l Tbck Aimp1 Zgrf1 Larp7 Hyou1 Snx5 Mgme1 Vps35 Orc6 Ncdn Dhx34 Chst12 AU040320 BC003965 Myef2 Bcas2 Nup58 Nup214
Edc3 Grb2 Spa17 Siae Whr1 Rnf4 Dxo Lrrc57 Haus2 Zfp335 Ifrd1 Laptm4a Coq9 Ciapin1 Otud6b Ccdc171 Katnb1 Hint3 Xrcc1 Slc18a1 Map4k1 Eif3k Atp6v1b2 Srsf5 Pick1
Mre11a Ankrd49 Wdr6 Fam98a Cul3 Bpnt1 Agl Ptpn23 Zfp119a Zfp386 Ilf3 Hnrnph1 Haspin Endov Smarca5 Etfa Cd2ap Pccb Ptgr2 Wdr45b Tbccd1 Dnajb11 Anapc10 Abce1 Fignl1
Chordc1 Nopchap1 Cacybp Clptm1 Smg5 Mob1b Ermardl2 Sgta Ppp1r12a Yod1 Aip Parp6 Gatad2b Taf11 Prrc2a Coq7 Alas1 Thap7 Med18 Lrif1 Dars1 Ubap2 Khsrp Med16 Slc25a4
Ints13 Fgfr1op2 Lmbrd1 Rad51ap1 Ferry3 Sugp1 Mau2 Atp5f1b H4c3 Vmac Ndufa11 Ccdc124 Uhrf2 Sp2 Atf7 Rpl19 Brf1 Gtf2f1 Rab1b Matr3 Fitm2 Srcap Dzip3 Cip2a Ssu72
Ino80 Ahctf1 Vps4b Ermard Ppig Ergic2 Smg7 Ints3 Eif5 Tmem39a Aasdh Smarca4 Zfp317 Atp9b Atg5 Tex14 Mysm1 Eif3a Map2k7 Ralbp1 Pmf1 Vps29 Rad9b Dguok Cep250
Bnip2 Hnrnpc Gps2 Rbm18 Mrrf Ensa Rbm4b Nol8 Cenpp Ube2c Zfp959 Med1 Mpzl3 Pfas Elp1 Abitram Gpatch3 Slc33a1 Ncbp2 Caap1 Ncbp2as2 Rps11 Chuk Mga Ubr3
BC004004 Mpc2 Dcaf6 Smarcd2 Ube2d2a Zc3h18 Sspn Slc15a4 Asxl1 Tas1r1 Nol9 Pole3 4933430I17Rik Ska2 Prr11 Zfp518a Sec63 Sarnp Ormdl2 Ndufa8 Morn5 Mapkapk5 Gtf2a1 Zfp329 Bzw1
Tubd1 Rps6kb1 Ndufs7 Pcnx3 Map3k11 Sppl2b Lsm7 Kdm3a Spata33 Chmp1a Selenot Lrrc28 Relch Pign Rab5if Rmnd1 Dcph1 Cenpt Srp19 Zfp511 Tubgcp2 Ttc3 Pigp Zc3h8 Sesn1
Cep57l1 Rpp14 Htd2 Birc2 Taok1 Mrpl2 Klc4 Yif1b Gmcl1 Rad21 D2hgdh Gspt1 Rpl37a Clptm1l Psme3 Rbm14 Gm21992 Cep350 Nsmce3 Vps26c Cep295 Map7d1 Med17 Msra Alkbh5
Sirt6 Tab3 Zfp607b Get1 Lamp1 Ilf2 Dapk3 Sgf29 Brap Acad10 Ssbp1 Dynlt1f Dynlt1c Ift88 Tepsin Ndufaf8 Hadhb Hadha Rbbp5 Zbtb41 Ssr4 Idh3g Rpl23a Nvl Brk1
Tubgcp6 Zc3h3 Mdn1 Wdr70 Ppip5k2 Gin1 Dennd4c Rbm15 Itfg2 Srsf2 Mfsd11 Ulk4 Gtpbp6 Cdadc1 Rsrp1 Ranbp2 Ncapg Trmo Mlh3 Eif4e Dpf2 Secisbp2 Ift52 Riok1 Cage1
H3c14 H2ac19 H2ac18 Abi1 Iba57 Spg7 Txndc9 Tmem106c Eif5b Dnaja1 Bms1 Vcpkmt Wdr73 Cactin Pou2f1 Tfcp2 Cdk10 Rpl5 Ptges3 Slu7 Sfswap Pcif1 Mphosph9 Mtrfr Zbtb2
Ttc41 Hsp90b1 Ccni 2010109A12Rik Rps6 Zfp119b Rmi1 Hnrnpk Camta1 Mbd1 Cox5a Rpl27a Urgcp Mfn2 Tmed4 Mmut Cenpq Zfp668 Zfp646 Dffa Dync1li1 Ubqln1 Sbno1 Trmt61a Tram1
Sdcbp Mrps14 Mrpl16 Ddx20 Zfp346 Fancc Rft1 Pwp1 Zfp426 Spg11 Morc3 Fancd2 Emc3 Asb8 Tnpo3 Eif1ad Banf1 Nup85 Ascc1 Anapc16 Slc25a53 Smc4 Ift80 Mvk Mmab
Cisd1 Cbx1 Ndufv1 Sphk2 Nkrf Ehd1 Ddx11 Sft2d1 Poc5 Rab35 Acp1 Cep85 Smim14 Rfx1 Nbr1 Brca1 Rps26 Pus10 Psph Cct6a Ikzf5 Acadsb Ppp4r3a Bclaf1 Maco1
Cherp Rabif Nup107 Tmx3 Scamp4 Bcas3 Adat3 Mafg Kdm5c Tmem106b Mlst8 Tm9sf2 Tdrkh Arpc2 Chmp7 Prkaca Srsf7 Srsf4 Rictor Pak1ip1 Nr1d2 Nol11 Wipi2 Knl1 Thap1
Commd10 Mmaa Thop1 Gan Cdk13 Tsg101 Emc7 Ddx19a Chrac1 Trim23 Trappc13 Shld3 Ttc27 Troap Preb Cep41 Setd4 Ppp1r2 Vamp3 Nol10 Ift74 Gnb1l Idi1 Canx Dnaaf10
Pno1 Cdt1 Slc12a2 Ankrd24 Pelp1 H3c15 Gphn Ksr2 Rps5 Guf1 Cdca8 Airim Ndufa10 Ino80c Cdc20 Nmd3 Kansl2 Rpl23 Cplane1 Prelid3b Pinlyp Ddx27 Rheb Cstf1 Aurka
Gtf2f2 Taf1a Micu2 H2ax Nubpl Suv39h1 Tstd2 Ncbp1 Sae1 Uchl3 Nedd8 Gmpr2 Cox6c Ccdc93 Lsm4 Wdr44 Mul1 Thumpd3 Snap23 Sart3 Iscu Alg8 Leng8 Rrp1 Vmp1
Ptrh2 Bbs2 Rps12 Pdap1 Bud31 Hlcs Herc4 Tsga10 Mrs2 Nsun6 Etf1 Josd2 Smarcad1 Rpl18 Atf4 Dus4l Cog5 Nudt5 Cdc123 Yju2b Tinf2 Prr14l Kpna2 Mrpl17 Gosr2
Pop4 Dffb Ifngr1 Sipa1l1 Prkacb Smpd4 Pcid2 Cul4a Nup62 Il4i1b Cmss1 Atf5 Spc25 Rtcb Mvd Triap1 Gorab Gatc Xab2 Pet100 Clk4 BC049762 Oxsm Nolc1 Chaf1a
Spata2 Rnf114 Trappc1 Nxt1 Cntrob Elp5 Ctdnep1 Psmc5 Kdm5a Ftsj3 Flad1 Fdxacb1 Cdk2ap2 Cfap68 Sltm Mfsd1 Pdcd2l C1d Tcta Rhoa Klhl24 Pcbp1 Nup155 H3f3b Ndufa6
Cpsf1 Cdc45 Wars2 Plaa Usp16 Far1 Eprs1 Zcwpw1 Pdcd7 Cdip1 Rps29 Hspa5 Ylpm1 Tia1 Srd5a1 Nsun2 Kptn Crebrf Ubb Ndel1 Irgq Rexo4 Dcps Qtrt2 Gpbp1
Ccdc191 Xrn2 Pcm1 Usp37 Cnot9 Tmem134 Rprd2 Camk2d Tmem259 Dgke Unk Khdrbs1 Ibtk Brca2 Zbed4 Cutc Cox15 Cox18 Eif4b Lyrm7 H2az2 Btbd8 Rbpj Rfxap Tssk6

Factor: Egr1 (early growth response 1)
